# Septo-optic dysplasia spectrum ORPHA:3157

Organism: Homo sapiens
Source: Enrichr library Orphanet Augmented 2021
Set type: genes associated with a disease
Resource: http://www.orphadata.org/

Genes (104):
- FBN3 (fibrillin 3)
- INA (internexin neuronal intermediate filament protein alpha)
- C2CD4C (C2 calcium dependent domain containing 4C)
- IGDCC4 (immunoglobulin superfamily DCC subclass member 4)
- SULT4A1 (sulfotransferase family 4A member 1)
- CRMP1 (collapsin response mediator protein 1)
- KIF1A (kinesin family member 1A)
- ST8SIA2 (ST8 alpha-N-acetyl-neuraminide alpha-2,8-sialyltransferase 2)
- KCNQ2 (potassium voltage-gated channel subfamily Q member 2)
- FGFR1 (fibroblast growth factor receptor 1)
- TENM3 (teneurin transmembrane protein 3)
- PLP1 (proteolipid protein 1)
- CACNG5 (calcium voltage-gated channel auxiliary subunit gamma 5)
- PLPPR5 (phospholipid phosphatase related 5)
- GAP43 (growth associated protein 43)
- PHF21B (PHD finger protein 21B)
- NUDT10 (nudix hydrolase 10)
- RND2 (Rho family GTPase 2)
- CENPVL1 (centromere protein V like 1)
- SALL3 (spalt like transcription factor 3)
- SLC7A3 (solute carrier family 7 member 3)
- JPH3 (junctophilin 3)
- CNTFR (ciliary neurotrophic factor receptor)
- IGFBPL1 (insulin like growth factor binding protein like 1)
- TMEM179 (transmembrane protein 179)
- MAGEL2 (MAGE family member L2)
- SALL1 (spalt like transcription factor 1)
- HES3 (hes family bHLH transcription factor 3)
- CERS1 (ceramide synthase 1)
- EFNB3 (ephrin B3)
- PCDH19 (protocadherin 19)
- ZNF423 (zinc finger protein 423)
- SPSB4 (splA/ryanodine receptor domain and SOCS box containing 4)
- CRABP1 (cellular retinoic acid binding protein 1)
- VAT1L (vesicle amine transport 1 like)
- MSI1 (musashi RNA binding protein 1)
- PTPN5 (protein tyrosine phosphatase non-receptor type 5)
- RIMS4 (regulating synaptic membrane exocytosis 4)
- HS3ST5 (heparan sulfate-glucosamine 3-sulfotransferase 5)
- PCDHA3 (protocadherin alpha 3)
- RCOR2 (REST corepressor 2)
- CAMKV (CaM kinase like vesicle associated)
- SEMA5B (semaphorin 5B)
- ADAMTS19 (ADAM metallopeptidase with thrombospondin type 1 motif 19)
- SLC35F1 (solute carrier family 35 member F1)
- MEIS3 (Meis homeobox 3)
- CTNND2 (catenin delta 2)
- IGDCC3 (immunoglobulin superfamily DCC subclass member 3)
- NKAIN1 (sodium/potassium transporting ATPase interacting 1)
- PCDHA12 (protocadherin alpha 12)
- PCDH8 (protocadherin 8)
- SOX3 (SRY-box transcription factor 3)
- BRINP1 (BMP/retinoic acid inducible neural specific 1)
- RHBDL3 (rhomboid like 3)
- ADCYAP1R1 (ADCYAP receptor type I)
- COL26A1 (collagen type XXVI alpha 1 chain)
- MYCN (MYCN proto-oncogene, bHLH transcription factor)
- REEP2 (receptor accessory protein 2)
- DCLK1 (doublecortin like kinase 1)
- FAT3 (FAT atypical cadherin 3)
- TMEM200C (transmembrane protein 200C)
- OTX2 (orthodenticle homeobox 2)
- SEPTIN3 (septin 3)
- HESX1 (HESX homeobox 1)
- PURG (purine rich element binding protein G)
- ZIC3 (Zic family zinc finger 3)
- DPYSL5 (dihydropyrimidinase like 5)
- CCKBR (cholecystokinin B receptor)
- GAL3ST3 (galactose-3-O-sulfotransferase 3)
- LINGO1 (leucine rich repeat and Ig domain containing 1)
- CNMD (chondromodulin)
- SOX2 (SRY-box transcription factor 2)
- ARNT2 (aryl hydrocarbon receptor nuclear translocator 2)
- HCN4 (hyperpolarization activated cyclic nucleotide gated potassium channel 4)
- PCDHA11 (protocadherin alpha 11)
- CACNG7 (calcium voltage-gated channel auxiliary subunit gamma 7)
- PROKR2 (prokineticin receptor 2)
- IGLON5 (IgLON family member 5)
- TMEM59L (transmembrane protein 59 like)
- GABRA5 (gamma-aminobutyric acid type A receptor subunit alpha5)
- CCDC177 (coiled-coil domain containing 177)
- ERC2 (ELKS/RAB6-interacting/CAST family member 2)
- NCAN (neurocan)
- BTBD17 (BTB domain containing 17)
- IL17RD (interleukin 17 receptor D)
- SYT6 (synaptotagmin 6)
- RPRM (reprimo, TP53 dependent G2 arrest mediator homolog)
- CBLN1 (cerebellin 1 precursor)
- TMEM151B (transmembrane protein 151B)
- SALL2 (spalt like transcription factor 2)
- PCDHA2 (protocadherin alpha 2)
- NKAIN4 (sodium/potassium transporting ATPase interacting 4)
- SOX21 (SRY-box transcription factor 21)
- TUBB2B (tubulin beta 2B class IIb)
- ASTN1 (astrotactin 1)
- PTPRZ1 (protein tyrosine phosphatase receptor type Z1)
- GRID2 (glutamate ionotropic receptor delta type subunit 2)
- UNC5D (unc-5 netrin receptor D)
- MEGF10 (multiple EGF like domains 10)
- TMEFF1 (transmembrane protein with EGF like and two follistatin like domains 1)
- PTN (pleiotrophin)
- UCHL1 (ubiquitin C-terminal hydrolase L1)
- EPHA7 (EPH receptor A7)
- ZDHHC22 (zDHHC palmitoyltransferase 22)
